# mannose isomerase activity

Organism: Pseudomonas aeruginosa PAO1
Source: Gene Ontology annotations
Aspect: molecular function
Evidence codes: IMP mutant phenotype

Catalysis of the reaction: D-mannose = D-fructose.

Genes annotated directly (1):
- pslB (biofilm formation protein PslB): enables, IMP PMID:19659934

Identifier: GO:0050089
Parent terms: is a intramolecular oxidoreductase activity, interconverting aldoses and ketoses
